# SSR2

Organism: Homo sapiens
Source: miEAA, miRTarBase mature

microRNAs (28):
- hsa-miR-1185-5p
- hsa-miR-1289
- hsa-miR-1290
- hsa-miR-1299
- hsa-miR-149-5p
- hsa-miR-186-5p
- hsa-miR-3167
- hsa-miR-3198
- hsa-miR-339-5p
- hsa-miR-33a-5p
- hsa-miR-33b-5p
- hsa-miR-345-5p
- hsa-miR-3658
- hsa-miR-378j
- hsa-miR-3978
- hsa-miR-4294
- hsa-miR-4309
- hsa-miR-4662a-3p
- hsa-miR-5186
- hsa-miR-6128
- hsa-miR-615-3p
- hsa-miR-619-3p
- hsa-miR-6765-3p
- hsa-miR-6804-3p
- hsa-miR-6835-3p
- hsa-miR-6839-5p
- hsa-miR-875-3p
- hsa-miR-876-5p
